Organism: Homo sapiens
Source: Enrichr library Rare Diseases GeneRIF ARCHS4 Predictions
Set type: genes associated with a disease
Resource: https://www.ncbi.nlm.nih.gov/gene/about-generif

Genes (200):
AC013461.1, ACTA1, ACTN2, ADGRA2, ADPRHL1, ADSS1, AFAP1L1, ALPK2, ALPK3, AMPD1, APOBEC2, ARHGEF17, ASB10, ASB2, ATP2A1, ATP2A2, ATP2B4, C10orf71, CACNA1S, CASQ1, CASQ2, CAVIN1, CAVIN4, CCDC9B, CFL2,
CH17-472G23.4, CKM, CKMT2, CLIC4, CLIC5, CMYA5, COL16A1, COL4A2, COL6A2, COPZ2, CORO6, COX6A2, CRIM1, CSRP3, DCAF6, DDR2, DES, DHRS7C, DKK3, EFEMP2, EHD2, ENO3, EPAS1, EVC, EXT1,
FABP3, FBN1, FBXO40, FHL1, FHOD3, FITM1, FRMD6, FSTL1, FYCO1, GAS6, GPC1, GYS1, HEG1, HHATL, HRC, HSPB2-C11orf52, HSPB3, HSPB6, HSPB7, HSPB8, ITGA7, ITGB1, JCAD, JPH2, KANK2,
KIF13A, KIF1C, KLHL31, KLHL38, KLHL41, LAMA2, LAMA4, LAMB2, LAMC1, LDB3, LIMS2, LMO7, LMOD2, LRP1, LRRC14B, LRRC39, LTBP2, MAP4, MB, MFN2, MRC2, MXRA8, MYADML2, MYBPC1, MYH7,
MYL1, MYL3, MYL9, MYLK2, MYO18B, MYO1C, MYOF, MYOM1, MYOM2, MYOM3, MYOT, MYOZ1, MYOZ2, MYPN, MYZAP, NDST1, NEK7, NEXN, NFE2L1, NFIX, NMRK2, NPY6RP, NRAP, OBSCN, OGDH,
PACSIN3, PALLD, PALM2AKAP2, PARVA, PDE1C, PDE4DIP, PDGFRB, PDLIM3, PDLIM5, PEBP4, PERM1, PGAM2, PLN, PLPP7, PPP1R12B, PPP1R3A, PPP1R3C, PRKACA, PROB1, PRRX1, PTP4A3, PYGM, RBM24, RHOQ, RPL3L,
RPS6KA2, RYR1, SAMD4A, SASH1, SCN4A, SETD7, SH3PXD2A, SHISA4, SLC12A4, SLC20A2, SLC25A4, SLC41A1, SLN, SMCO1, SMPX, SMTN, SMTNL1, SMTNL2, SMYD1, SNTA1, SPEG, SRL, STYXL2, SVIL, SYNM,
SYNPO, SYNPO2L, SYPL2, TACC2, TCAP, TEAD1, TIMP2, TNNC1, TNNC2, TNNI2, TNNT3, TNS1, TOM1L2, TPM2, TRDN, TRIM54, TSPAN9, TTN, TXLNB, UNC45B, USP13, XIRP1, XIRP2, ZBTB47, ZCCHC24

Gene set: Limb reduction defect
